Relations of Homo sapiens SLC22A5 in curated interaction databases, through Pathway Commons

SLC22A5 interacts with ARF6 (BioGRID) [PMID 34079125]; ATF2 (BIND) [PMID 15546613]; CDC6 (BIND) [PMID 16109380]; CLGN (BioGRID) [PMID 33961781]; CSNK2A1 (BIND) [PMID 15893730]; CSNK2B (BIND) [PMID 15893730]; CTDP1 (BIND) [PMID 15893730]; CXCR4 (BioGRID) [PMID 33961781]; DR1 (BIND) [PMID 15893730]; DRAP1 (BIND) [PMID 15893730]; E2F1 (BIND) [PMID 15706352]; E2F2 (BIND) [PMID 15706352]; E2F3 (BIND) [PMID 15706352]; E2F4 (BIND) [PMID 11799067, 15525513, 15706352, 15782160]; ELAVL1 (BioGRID) [PMID 19322201]; ERCC3 (BIND) [PMID 15893730]; FOXM1 (BIND) [PMID 15654331]; GTF2F1 (BIND) [PMID 15893730]; HMGCS1 (IntAct/BioGRID) [PMID 28514442, 33961781]; ITK (IntAct) [PMID 24349196]; JUN (BIND/IntAct) [PMID 15546613, 25609649]; KDM5A (BIND) [PMID 15949438]; KLRC4 (BioGRID) [PMID 33961781]; KRAS (BioGRID) [PMID 34079125]; KRT27 (IntAct/BioGRID) [PMID 32296183].
SLC22A5 interacts with KRT34 (IntAct/BioGRID) [PMID 32296183]; KRTAP6-3 (BioGRID) [PMID 32296183]; LAMP1 (BioGRID) [PMID 34079125]; LAMP3 (BioGRID) [PMID 34079125]; MCM5 (BIND) [PMID 16109380]; MED23 (BIND) [PMID 15893730]; MTUS2 (IntAct/BioGRID) [PMID 32296183]; MYC (BIND) [PMID 15944709]; NBPF19 (BioGRID) [PMID 32296183]; NEK4 (IntAct/BioGRID) [PMID 25798074]; NHERF1 (HPRD) [PMID 15553237]; NHERF2 (HPRD) [PMID 15553237]; NHERF4 (HPRD) [PMID 15553237]; NOTCH2NLA (BioGRID) [PMID 32296183]; NOTCH2NLC (IntAct) [PMID 32296183]; ORC1 (BIND) [PMID 16109380]; ORC2 (BIND) [PMID 16109380]; ORC4 (BIND) [PMID 16109380]; PDZK1 (BioGRID/HPRD) [PMID 15523054, 28514442, 33961781]; PDZK1P1 (IntAct) [PMID 28514442]; POLR2A (BIND) [PMID 15899964]; POLR2D (BIND) [PMID 15893730]; RB1 (BIND) [PMID 15949438]; RBL2 (BIND) [PMID 15525513, 15949438]; RHOB (BioGRID) [PMID 31871319].
SLC22A5 interacts with RHOBTB1 (BIND) [PMID 15949438]; SH3RF1 (BioGRID) [PMID 32296183]; SLC22A4 (BioGRID) [PMID 33961781]; SLC22A9 (IntAct/BioGRID) [PMID 28514442, 33961781]; STAT5A (BIND) [PMID 15735688]; SUB1 (BIND) [PMID 15893730]; TAF1 (BIND) [PMID 15899964]; TBP (BIND) [PMID 15893730]; YIPF3 (IntAct/BioGRID) [PMID 28514442, 33961781].